Organism: Xenopus laevis
Source: Alliance of Genome Resources disease annotations
Evidence codes: IEA electronic annotation

Associated genes (2):
- ptdss1.L (phosphatidylserine synthase 1 L homeolog): implicated via orthology, IEA based on PTDSS1 (Hsa)
- ptdss1.S (phosphatidylserine synthase 1 S homeolog): implicated via orthology, IEA based on PTDSS1 (Hsa)

Disease: Lenz-Majewski hyperostotic dwarfism
A syndrome characterized by intellectual disability, sclerosing bone dysplasia, distinct craniofacial, dental, cutaneous and distal-limb anomalies that has material basis in heterozygous mutation in the PTDSS1 gene on chromosome 8q22.1.
Identifier: DOID:0111507
Synonyms: delayed closure of fontanel, proximal symphalangism, prominent cutaneous veins,mental retardation, and progressive skeletal sclerosis; Lenz-Majewski hyperostosis syndrome; Lenz-Majewski syndrome; LMHD; multiple congenital anomalies, mental retardation, and progressive skeletal sclerosis; PTDSS1-RELATED CONDITION
Parent terms: is a autosomal dominant disease; is a bone development disease; is a intellectual disability; is a syndrome; is a Multiple Abnormalities
